Organism: Rattus norvegicus
Source: miEAA, GO Annotations indirect mature

microRNAs (4):
rno-miR-150-5p rno-miR-203a-3p rno-miR-29a-3p rno-miR-29b-3p

microRNA set: vascular endothelial growth factor receptor 1 binding (GO:0043183)
